# glycosyltransferase

Organism: Homo sapiens
Source: Harmonizome dataset GeneRIF Biological Term Annotations
Set type: biological term
Association: gene-biological term associations from literature-supported statements describing functions of genes
Measurement: association by literature curation

Genes (25):
APOB, B3GALNT2, B3GAT3, B4GALT7, C1GALT1C1, CHPF, CHSY1, EXT1, FUT1, FUT9, GALNT1, GALNT13, GAPDH, GCNT1, GLT8D2, GOLM1, GXYLT1, GXYLT2, HCFC1, LARGE1, MGAT5, NFKB1, OGT, PLOD3, UGT3A1
